Organism: Danio rerio
Source: Alliance of Genome Resources disease annotations
Evidence codes: IEA electronic annotation

Associated genes (1):
- alg2 (ALG2 alpha-1,3/1,6-mannosyltransferase): implicated via orthology, IEA based on ALG2 (Hsa)

Disease: congenital myasthenic syndrome 14
A congenital myasthenic syndrome characterized by autosomal recessive inheritance of slowly progressive development of limb-girdle muscle weakness with onset in early childhood that has material basis in homozygous mutation in the ALG2 gene on chromosome 9q22.
Identifier: DOID:0110669
Synonyms: CMS14; CMSTA3; congenital myasthenic syndrome 14, with tubular aggregates; congenital myasthenic syndrome with tubular aggregates 3
Parent terms: is a autosomal recessive disease; is a congenital myasthenic syndrome
